Organism: Mus musculus
Source: DoRothEA, low-confidence levels D and E
Confidence scale: A (highest, curated) to E (lowest, predicted from motifs or co-expression)

Confidence E, positive mode of regulation (167):
1700030K09Rik, 3110001I22Rik, Aasdh, Actr6, Aftph, Airim, Alkbh1, Ankrd46, Appbp2, Arl14ep, Atf1, Atf7ip, Bhlhb9, Bloc1s5, Bmi1, Bod1, C87436, Casp8ap2, Cdc40, Cdkn2aip, Cep97, Cggbp1, Cnot4, Crcp, Ctcf,
Cul2, Cwc22, Cwf19l2, Dcaf17, Efcab7, Eif4enif1, Elp2, Epc1, Epc2, Esco1, Exd2, Fam220a, Fbxl4, Fnta, Fxr1, Ggps1, Gin1, Gkap1, Gpatch1, Gpbp1, Helq, Igip, Ints8, Irf2, Kctd6,
Kmt5b, Krcc1, Lats1, Lin9, Lrif1, Lysmd1, Mcph1, Med17, Med21, Minpp1, Mphosph8, Mrfap1, Msh6, Msl2, Mtnap1, Mto1, Mtrfr, Nck1, Nedd1, Ngdn, Nkap, Nkiras1, Pabir1, Papola, Parp16,
Pcm1, Pdcd7, Pex13, Pphln1, Ppm1d, Psip1, Pum2, Pura, Rad1, Rbm18, Rbm48, Ric8b, Rnf111, Rnf2, Rps6kb1, Rsbn1l, Samtor, Scyl3, Spopfm1, Spopfm2, Spopfm3, Supt20, Taf12, Taf5, Tbpl1,
Tdp2, Tdpoz1, Tdpoz2, Tdpoz3, Tdpoz4, Tdpoz5, Tdpoz6, Tdpoz7, Tdpoz8, Tdpoz9, Tent4b, Thap1, Thap2, Tiam2, Tm2d3, Tmem242, Tmpo, Togaram1, Trim23, Ttf1, Tubd1, Upf2, Uri1, Usp28, Wdcp,
Wdr89, Wdsub1, Xpa, Zfand4, Zfp1, Zfp112, Zfp174, Zfp180, Zfp189, Zfp24, Zfp248, Zfp260, Zfp286, Zfp30, Zfp322a, Zfp329, Zfp354c, Zfp383, Zfp39, Zfp398, Zfp458, Zfp459, Zfp566, Zfp62, Zfp623,
Zfp644, Zfp647, Zfp661, Zfp712, Zfp729a, Zfp729b, Zfp74, Zfp748, Zfp759, Zfp82, Zfp830, Zfp879, Zfp94, Zfy1, Zfy2, Zscan26, Zzz3

Transcription factor: Zfp780b (zinc finger protein 780B)
